ERYTHROMYCIN
Homo sapiens, Harmonizome dataset DGIdb Drug Targets 2026

Any of several wide-spectrum macrolide antibiotics obtained from actinomycete Saccharopolyspora erythraea (formerly known as Streptomyces erythraeus). (Chemical Entities of Biological Interest Ontology, CHEBI_48923)

Link: https://dgidb.org/results?searchType=drug&searchTerms=ERYTHROMYCIN
Set type: drug
Association: protein-drug associations by data aggregation and curation
Measurement: association by data aggregation

Genes (23):
TRH, KCNE2, IL17A, F2RL1, KCNE1, XDH, IL1B, ABCC2, ABCC1, BAX, MLNR, SLCO1B1, BCL2, MRPL36, RPSA, G6PD, ABCB1, PLK1, CYP2C9, CYP2C19, CYP1A2, CYP2D6, CYP3A4
